cytoskeleton-dependent intracellular transport
Candida albicans SC5314, Gene Ontology annotations

The directed movement of substances along cytoskeletal fibers such as microfilaments or microtubules within a cell.

Identifier: GO:0030705
Parent terms: is a intracellular transport
Child terms with annotated genes: transport along microtubule (11); vesicle cytoskeletal trafficking (3)
Aspect: biological process
Evidence codes: IBA biological aspect of ancestor

Genes annotated directly (1):
- KIP4 (Kip4p): involved in, IBA

Further genes annotated to more specific terms (11):
CAALFM_C102100WA, CAALFM_C105120WA, CAALFM_C111250WA, CAALFM_CR01070WA, CAALFM_CR10530WA, KAR3, KAR9, MYO1, NIP100, STU2, VPS34
